Organism: Homo sapiens
Source: Harmonizome dataset HPO Gene-Disease Associations
Set type: phenotype
Association: gene-phenotype associations by mapping disease genes to disease phenotypes
Measurement: association by data aggregation

Genes (36):
- DUX4 (double homeobox 4)
- ELN (elastin)
- SOX18 (SRY-box transcription factor 18)
- CCBE1 (collagen and calcium binding EGF domains 1)
- SUMF1 (sulfatase modifying factor 1)
- KCTD1 (potassium channel tetramerization domain containing 1)
- LIMK1 (LIM domain kinase 1)
- NEU1 (neuraminidase 1)
- ABCC9 (ATP binding cassette subfamily C member 9)
- CAMTA1 (calmodulin binding transcription activator 1)
- ANTXR1 (ANTXR cell adhesion molecule 1)
- SHANK3 (SH3 and multiple ankyrin repeat domains 3)
- GNPTAB (N-acetylglucosamine-1-phosphate transferase subunits alpha and beta)
- ADAMTS2 (ADAM metallopeptidase with thrombospondin type 1 motif 2)
- ACTB (actin beta)
- TBL2 (transducin beta like 2)
- PRTN3 (proteinase 3)
- MYD88 (MYD88 innate immune signal transduction adaptor)
- PTPN22 (protein tyrosine phosphatase non-receptor type 22)
- RFC2 (replication factor C subunit 2)
- ACTG1 (actin gamma 1)
- TNFRSF1A (TNF receptor superfamily member 1A)
- CTLA4 (cytotoxic T-lymphocyte associated protein 4)
- BAZ1B (bromodomain adjacent to zinc finger domain 1B)
- AIP (AHR interacting HSP90 co-chaperone)
- GTF2IRD1 (GTF2I repeat domain containing 1)
- RIN2 (Ras and Rab interactor 2)
- ABCD3 (ATP binding cassette subfamily D member 3)
- PEX5 (peroxisomal biogenesis factor 5)
- CLIP2 (CAP-Gly domain containing linker protein 2)
- SETBP1 (SET binding protein 1)
- GTF2I (general transcription factor IIi)
- FOXG1 (forkhead box G1)
- HLA-DPB1 (major histocompatibility complex, class II, DP beta 1)
- FRG1 (FSHD region gene 1)
- SMCHD1 (structural maintenance of chromosomes flexible hinge domain containing 1)

Gene set: facial edema
Link: http://compbio.charite.de/hpoweb/showterm?id=HP:0000282
